Disease: hypobetalipoproteinemia
Species: Xenopus laevis
Database: Alliance of Genome Resources disease annotations
Description: A hypolipoproteinemia characterized by permanently low levels of apolipoprotein B and LDL cholesterol resulting from an impaired ability to absorb and transport fats.
Identifier: DOID:1390
Synonyms: familial hypobetalipoproteinemia; FHBL; hypo beta lipoproteinemia; hypo beta lipoproteinemias; hypobetalipoproteinemias
Parent terms: is a hypolipoproteinemia
Child terms with annotated genes: chylomicron retention disease (1); familial hypobetalipoproteinemia 2 (2); familial hypobetalipoproteinemia 1 (2); abetalipoproteinemia (3)
Evidence codes: IEA electronic annotation

Associated genes (4):
- apob.S (apolipoprotein B S homeolog): implicated via orthology, IEA based on APOB (Hsa) | marker via orthology, IEA based on APOB (Hsa)
- pcsk9.L (proprotein convertase subtilisin/kexin type 9 L homeolog): implicated via orthology, IEA based on PCSK9 (Hsa)
- pcsk9.S (proprotein convertase subtilisin/kexin type 9 S homeolog): implicated via orthology, IEA based on PCSK9 (Hsa)
- apob.L (apolipoprotein B L homeolog): marker via orthology, IEA based on APOB (Hsa) | implicated via orthology, IEA based on APOB (Hsa)

Further genes annotated to more specific terms (6):
angptl3.L, angptl3.S, mttp.2.S, mttp.L, mttp.S, sar1b.L
